# Isoconazole

Organism: Homo sapiens
Source: DSigDB
Evidence: PubChem bioassay activity

Targets (11):
- PPARD (peroxisome proliferator activated receptor delta): Potency 29.847 uM
- HSPB1 (heat shock protein family B (small) member 1): Ratio Potency (uM) 16.1523 uM
- ABCB1 (ATP binding cassette subfamily B member 1)
- NR1H4 (nuclear receptor subfamily 1 group H member 4): Ratio Potency (uM) 8.91046 uM; Potency 10.5901 uM; Potency 21.13 uM
- PPP1CA (protein phosphatase 1 catalytic subunit alpha)
- GMNN (geminin DNA replication inhibitor): Potency 4.6109 uM
- TAAR1 (trace amine associated receptor 1)
- IDH1 (isocitrate dehydrogenase (NADP(+)) 1): Potency 16.3601 uM
- EHMT2 (euchromatic histone lysine methyltransferase 2): Potency 7.9433 uM
- CYP19A1 (cytochrome P450 family 19 subfamily A member 1): Potency 10.1235 uM
- BAZ2B (bromodomain adjacent to zinc finger domain 2B): Potency 31.6228 uM
